Relations of Homo sapiens DCTPP1 in MSigDB transcription factor motif sets, through Pathway Commons

DCTPP1 has its expression controlled by E2F1; E2F4; MAX; MYC; MYCN; RB1; SP1; TFDP1; TFDP2.